orofaciodigital syndrome XX
Homo sapiens, Rat Genome Database disease ontology annotations

An orofaciodigital syndrome that is characterized by bilateral oral clefting, polydactyly/syndactyly, cerebral malformations, cardiac defects, anorectal anomalies, and shortening of the long bones that has material basis in homozygous or compound heterozygous mutation in the RAB34 gene on chromosome 17q11.

Identifier: DOID:0060962
Synonyms: OFD20; OROFACIODIGITAL SYNDROME 20
Parent terms: is a autosomal recessive disease; is a orofaciodigital syndrome
Evidence codes: IAGP association of genotype and phenotype

Genes annotated directly (1):
- RAB34 (RAB34, member RAS oncogene family): IAGP from ClinVar; IAGP from OMIM; IAGP from ClinVar PMID:25741868
